Disease: dermoid cyst of ovary
Species: Rattus norvegicus
Database: Alliance of Genome Resources disease annotations
Description: A dermoid cyst that is located in the ovary.
Identifier: DOID:5117
Synonyms: dermoid cyst; ovarian dermoid cyst; ovarian teratoma
Parent terms: is a ovarian benign neoplasm; is a dermoid cyst
Evidence codes: IEA electronic annotation

Associated genes (2):
- Foxo3 (forkhead box O3): implicated via orthology, IEA based on Foxo3 (Mmu)
- Smad2 (SMAD family member 2): implicated via orthology, IEA based on SMAD2 (Hsa)
